Organism: Mus musculus
Source: miEAA, NPInter mature

microRNAs (5):
mmu-miR-1949, mmu-miR-374b-3p, mmu-miR-467f, mmu-miR-669f-3p, mmu-miR-706

microRNA set: Utp23
